Organism: Homo sapiens
Source: Harmonizome dataset CTD Gene-Chemical Interactions
Set type: chemical
Association: gene-chemical associations by manual literature curation
Measurement: association by literature curation

Genes (52):
MTOR SLC18A2 BCL2L1 BECN1 NOS2 GPX1 ALDH5A1 PCNA PTPN9 ENO1 HSD11B2 CYP1A2 SLC6A3 DDIT4 DRD4 GSR GSK3B MAPK1 CASP3 PTPN4 LRRK2 CASP8 SIRT1 AKT1 ATG12
BAX HDAC3 CYP2E1 ACHE PRKN MAPK3 CCND1 CYP1A1 CPLX1 SOD1 SIRT3 GCLC SNCA BAD ALDH2 SIRT2 CASP7 TH GMFB HMOX1 NFE2L2 GSTA4 PTK2B MYC HDAC6
CASP9 MEF2C

Gene list: Maneb
A polymeric complex of manganese with the ethylene bis(dithiocarbamate) anionic ligand. (Chemical Entities of Biological Interest Ontology, CHEBI_52497)
Link: http://ctdbase.org/detail.go?type=chem&acc=D008344
